Gene set: response to UV
Species: Homo sapiens
Database: Harmonizome dataset GO Biological Process Annotations 2025
Description: Any process that results in a change in state or activity of a cell or an organism (in terms of movement, secretion, enzyme production, gene expression, etc.) as a result of an ultraviolet radiation (UV light) stimulus. Ultraviolet radiation is electromagnetic radiation with a wavelength in the range of 10 to 380 nanometers. (Gene Ontology, GO_0009411)
Link: http://amigo.geneontology.org/amigo/term/GO:0009411
Set type: biological process
Association: gene-biological process associations from curated gene annotations
Measurement: association by literature curation

Genes (101):
- TMEM161A (transmembrane protein 161A)
- BCL3 (BCL3 transcription coactivator)
- SPRTN (SprT-like N-terminal domain)
- NPM1 (nucleophosmin 1)
- CIRBP (cold inducible RNA binding protein)
- GLYAT (glycine-N-acyltransferase)
- CCAR2 (cell cycle and apoptosis regulator 2)
- POLD1 (DNA polymerase delta 1, catalytic subunit)
- RHNO1 (RAD9-HUS1-RAD1 interacting nuclear orphan 1)
- NEDD4 (NEDD4 E3 ubiquitin protein ligase)
- MAPK13 (mitogen-activated protein kinase 13)
- UBE2A (ubiquitin conjugating enzyme E2 A)
- SDE2 (spliceosome associated SDE2)
- MFAP4 (microfibril associated protein 4)
- PTPRK (protein tyrosine phosphatase receptor type K)
- PCLAF (PCNA clamp associated factor)
- SCARA3 (scavenger receptor class A member 3)
- NOC2L (NOC2 like nucleolar associated transcriptional repressor)
- RHBDD1 (rhomboid domain containing 1)
- GPX1 (glutathione peroxidase 1)
- SMPD1 (sphingomyelin phosphodiesterase 1)
- FEN1 (flap structure-specific endonuclease 1)
- EGFR (epidermal growth factor receptor)
- ZBTB1 (zinc finger and BTB domain containing 1)
- GTF2H2 (general transcription factor IIH subunit 2)
- DDB2 (damage specific DNA binding protein 2)
- REV1 (REV1 DNA directed polymerase)
- CREBBP (CREB binding lysine acetyltransferase)
- UVSSA (UV stimulated scaffold protein A)
- MAP4K3 (mitogen-activated protein kinase kinase kinase kinase 3)
- PRIMPOL (primase and DNA directed polymerase)
- POLH (DNA polymerase eta)
- SIRT6 (sirtuin 6)
- CUL4B (cullin 4B)
- COPS9 (COP9 signalosome subunit 9)
- MAPK8 (mitogen-activated protein kinase 8)
- MSH2 (mutS homolog 2)
- PCNA (proliferating cell nuclear antigen)
- AURKB (aurora kinase B)
- MEN1 (menin 1)
- TRIM32 (tripartite motif containing 32)
- ERCC4 (ERCC excision repair 4, endonuclease catalytic subunit)
- NSMCE3 (NSE3 component of SMC5/6 complex)
- DCUN1D3 (defective in cullin neddylation 1 domain containing 3)
- ERCC8 (ERCC excision repair 8, CSA ubiquitin ligase complex subunit)
- MC1R (melanocortin 1 receptor)
- XPA (XPA, DNA damage recognition and repair factor)
- BAK1 (BCL2 antagonist/killer 1)
- BMF (Bcl2 modifying factor)
- PARP1 (poly(ADP-ribose) polymerase 1)
- MINDY4 (MINDY lysine 48 deubiquitinase 4)
- ERCC5 (ERCC excision repair 5, endonuclease)
- SERPINA2 (serpin family A member 2 (gene/pseudogene))
- MAP3K4 (mitogen-activated protein kinase kinase kinase 4)
- IVL (involucrin)
- USP28 (ubiquitin specific peptidase 28)
- EIF2S1 (eukaryotic translation initiation factor 2 subunit alpha)
- RBX1 (ring-box 1)
- USF1 (upstream transcription factor 1)
- EIF2AK4 (eukaryotic translation initiation factor 2 alpha kinase 4)
- TAF1 (TATA-box binding protein associated factor 1)
- MSH6 (mutS homolog 6)
- EP300 (EP300 lysine acetyltransferase)
- IL12B (interleukin 12B)
- UBE2B (ubiquitin conjugating enzyme E2 B)
- RUVBL2 (RuvB like AAA ATPase 2)
- POLK (DNA polymerase kappa)
- CUL4A (cullin 4A)
- BRSK1 (BR serine/threonine kinase 1)
- DHX36 (DEAH-box helicase 36)
- IL12A (interleukin 12A)
- WRN (WRN RecQ like helicase)
- MYC (MYC proto-oncogene, bHLH transcription factor)
- MAP2K7 (mitogen-activated protein kinase kinase 7)
- CDKN2D (cyclin dependent kinase inhibitor 2D)
- RPAIN (RPA interacting protein)
- TP53 (tumor protein p53)
- RELA (RELA proto-oncogene, NF-kB subunit)
- ATF4 (activating transcription factor 4)
- KDM1A (lysine demethylase 1A)
- TRIAP1 (TP53 regulated inhibitor of apoptosis 1)
- TP53I13 (tumor protein p53 inducible protein 13)
- PRKCD (protein kinase C delta)
- YY1 (YY1 transcription factor)
- ELANE (elastase, neutrophil expressed)
- METTL3 (methyltransferase 3, N6-adenosine-methyltransferase complex catalytic subunit)
- INO80 (INO80 complex ATPase subunit)
- RPL26 (ribosomal protein L26)
- DDB1 (damage specific DNA binding protein 1)
- SDF4 (stromal cell derived factor 4)
- CCND1 (cyclin D1)
- UBE4B (ubiquitination factor E4B)
- USP1 (ubiquitin specific peptidase 1)
- CASP9 (caspase 9)
- ERCC3 (ERCC excision repair 3, TFIIH core complex helicase subunit)
- FBXW7 (F-box and WD repeat domain containing 7)
- ZRANB3 (zinc finger RANBP2-type containing 3)
- DTL (denticleless E3 ubiquitin protein ligase adapter)
- AKT1 (AKT serine/threonine kinase 1)
- N4BP1 (NEDD4 binding protein 1)
- SERPINB13 (serpin family B member 13)
